Organism: Homo sapiens
Source: Harmonizome dataset GO Molecular Function Annotations 2023
Set type: molecular function
Association: gene-molecular function associations from curated gene annotations
Measurement: association by literature curation

Genes (44):
JMJD6, RBM11, U2AF2, DHX58, IFIH1, FMR1, AGO2, CNBP, RIGI, DHX9, TLR8, DDX60L, IFIT5, HNRNPA1, STRBP, A1CF, TLR7, HNRNPC, LACTB2, DDX60, HNRNPF, RBM7, HNRNPU, ENDOV, POLR2G,
IGHMBP2, DDX3X, FXR1, ILF3, LONP1, PUS1, EXOSC10, ZFR, PTBP1, ADARB2, AQR, SOX9, ZCCHC13, ZFR2, L1TD1, AGO1, AGO3, AGO4, DDX11

Gene set: single-stranded RNA binding
Interacting selectively and non-covalently with single-stranded RNA. (Gene Ontology, GO_0003727)
Link: http://amigo.geneontology.org/amigo/term/GO:0003727
